GO term: cell activation
Species: Macaca mulatta
Database: Gene Ontology annotations
Description: A multicellular organismal process by which exposure to an activating factor such as a cellular or soluble ligand results in a change in the morphology or behavior of a cell.
Identifier: GO:0001775
Parent terms: is a cellular process; is a multicellular organismal process
Child terms with annotated genes: cell activation involved in immune response (119); egg activation (8); skeletal muscle satellite cell activation (2); platelet activation (50); keratinocyte activation (3); endothelial cell activation (8); leukocyte activation (336); glial cell activation (16); fibroblast activation (5)
Aspect: biological process
Further genes annotated only to more specific terms: 403
Evidence codes: IBA biological aspect of ancestor; IEA electronic annotation; ISS sequence or structural similarity

Genes annotated directly (5):
- A0A5F8A6W3: involved in, IBA
- CCL3 (chemokine (C-C motif) ligand 3): involved in, ISS
- LOC114672614: involved in, IBA
- PLCG2 (phospholipase C gamma 2): involved in, IEA
- SYK (spleen associated tyrosine kinase): involved in, IEA
